GO term: phosphatase activator activity
Species: Candida dubliniensis CD36
Database: Gene Ontology annotations
Description: Binds to and increases the activity of a phosphatase.
Identifier: GO:0019211
Parent terms: is a enzyme activator activity; is a phosphatase regulator activity
Child terms with annotated genes: protein phosphatase activator activity (1)
Aspect: molecular function
Evidence codes: IEA electronic annotation

Genes annotated directly (2):
- CD36_83810 (peptidylprolyl isomerase): enables, IEA
- RRD1 (peptidylprolyl isomerase): enables, IEA

Further genes annotated to more specific terms (1):
- CD36_72670 (uncharacterized protein)
